Gene set: TIGD3 human tf ARCHS4 coexpression
Species: Homo sapiens
Database: Enrichr library ARCHS4 TFs Coexp
Set type: genes whose expression correlates most with the named gene across public RNA-seq samples
Resource: http://amp.pharm.mssm.edu/archs4

Genes (299):
ABCA7, AC018755.18, AC138035.3, ADAM8, ADGRE2, ADGRE3, ADGRE5, ADGRG3, AIRIM, AKNA, ALOX5, ALPL, AMPD2, AP5B1, APBB1IP, APOBEC3A, AQP9, ARAP1, ARAP3, ARHGAP25, ARHGAP27, ARHGAP30, ARHGAP4, ARHGAP45, ARHGAP9,
ARHGEF1, ARRB2, ATG16L2, ATP2A3, B3GNT8, BCL6, C10orf105, C11orf21, C19orf38, C5AR1, CCDC88B, CCM2, CCR3, CD300LB, CDC42SE1, CEACAM3, CEACAM4, CFP, CHST15, CLDN9, CLEC12A, CLEC7A, CORO1A, CORO7, COTL1,
CPPED1, CSF2RB, CSF3R, CSK, CTD-3088G3.8, CTSS, CXCR1, CXCR2, CYBC1, CYP4F3, CYTH4, DBNL, DEF6, DEF8, DENND3, DENND4B, DHX34, DOK3, DPEP2, DYSF, EFHD2, EGLN2, EVI2B, FAM157A, FBXL8,
FCGR3A, FCGR3B, FCHO1, FES, FFAR2, FGD3, FGR, FKBP8, FLOT2, FMNL1, FPR1, FPR2, FRAT1, FRAT2, GCA, GLT1D1, GMIP, GNAI2, GNB2, GPBAR1, GPSM3, GRK2, GRK6, GSK3A, H3-3A,
HBZ, HCG27, HCK, HCLS1, HLA-A, HLA-B, HLA-C, HLA-E, HRH2, ICAM3, IFITM2, IL17RA, IL1R2, IL6R, IMPDH1, INKA2, ITGAX, ITGB2, ITM2B, JAML, KDM6B, KLF2, LAPTM5, LFNG, LILRA1,
LILRA2, LILRA5, LILRA6, LILRB2, LILRB3, LIMD2, LIMK2, LITAF, LLNLF-173C4.2, LLNLF-176F2.1, LPAR2, LRCH4, LRP10, LRRC25, LSP1, LST1, LYN, MAP3K3, MBOAT7, MED25, MEFV, MICAL1, MMP25, MNDA, MOB3A,
MS4A18, MSRB1, MXD1, MYD88, MYO1F, NADK, NAGK, NBEAL2, NCF1, NCF1B, NCF1C, NCF2, NCF4, NFAM1, NHSL2, NLRC4, NLRP1, NLRP12, NLRP6, NOD2, NTNG2, OR52K3P, OSCAR, OXER1, P2RY13,
PADI4, PBX2, PHC2, PHOSPHO1, PIK3CD, PILRA, PISD, PLCB2, PLEKHG3, PLPPR2, PNRC1, PPM1F, PPM1M, PPP1R18, PREX1, PRKCD, PRKD2, PRMT2IP, PROK2, PSTPIP1, PTAFR, PTPN6, PXN, R3HDM4, RAB24,
RAB43, RAC2, RARA, RASGRP2, RASGRP4, RASSF2, REM2, RGS14, RGS19, RGS2, RHOG, RIN3, RIPK3, RIPOR2, RNASET2, RNF149, RNF166, RNPEPL1, RP1-152L7.8, RP1-229K20.5, RP11-120K18.3, RP11-206L10.2, RP11-34P13.15, RP11-34P13.16, RP11-47G11.2,
RP4-669L17.8, RPS6KA1, S1PR4, SAP25, SBNO2, SEC14L1, SECTM1, SELL, SELPLG, SEMA4D, SH3BP1, SHKBP1, SIGLEC10, SIGLEC14, SIGLEC5, SIGLEC9, SIPA1, SIRPB1, SIRPB2, SLC11A1, SLC12A9, SLC25A39, SLC45A4, SLC46A2, SLC6A6,
SLC7A7, SMAP2, SPI1, SSH2, STAT5B, STAT6, STK40, STXBP2, SYTL1, TAGAP, TAS2R6P, TBC1D10C, TCIRG1, TECPR2, TFEB, TGFB1, THEMIS2, TLR1, TLR2, TLR6, TLR8, TMEM154, TMEM71, TNFRSF10C, TNFRSF1A,
TNFRSF1B, TNFSF12, TRAPPC14, TREM1, TREML2, TREML3P, TREML4, TSC22D4, TXNIP, TYK2, UBALD2, UNC13D, VASP, VNN2, VSIR, WAS, XKR8, XPO6, YJU2B, YPEL3, ZBTB7B, ZDHHC18, ZNF467, ZYX
